Set: tubgcp6
Organism: Homo sapiens
Source: Harmonizome dataset GeneRIF Biological Term Annotations
Set type: biological term
Association: gene-biological term associations from literature-supported statements describing functions of genes
Measurement: association by literature curation
tubulin, gamma complex associated protein 6. The protein encoded by this gene is part of a large multisubunit complex required for microtubule nucleation at the centrosome. [provided by RefSeq, Jul 2008] (NCBI Entrez Gene Database, 85378)

Genes (7):
- BRAT1 (BRCA1 associated ATM activator 1)
- CRADD (CARD and death domain containing adaptor protein)
- FLVCR1 (FLVCR choline and heme transporter 1)
- HARS1 (histidyl-tRNA synthetase 1)
- SLC6A3 (solute carrier family 6 member 3)
- SNIP1 (Smad nuclear interacting protein 1)
- TUBGCP6 (tubulin gamma complex component 6)
